Organism: Xenopus tropicalis
Source: Gene Ontology annotations
Aspect: biological process
Evidence codes: IBA biological aspect of ancestor

Genes annotated directly (1):
- vwa2 (von Willebrand factor A domain containing 2): involved in, IBA

GO term: calcium-independent cell-matrix adhesion
The binding of a cell to the extracellular matrix via adhesion molecules that do not require the presence of calcium for the interaction.
Identifier: GO:0007161
Parent terms: is a cell-matrix adhesion
